regulation of mitotic metaphase/anaphase transition
Saccharomyces cerevisiae S288C, Gene Ontology annotations

Any process that modulates the frequency, rate or extent of the cell cycle process in which a cell progresses from metaphase to anaphase during mitosis, triggered by the activation of the anaphase promoting complex by Cdc20/Sleepy homolog which results in the degradation of Securin.

Identifier: GO:0030071
Parent terms: is a regulation of mitotic cell cycle phase transition; is a regulation of metaphase/anaphase transition of cell cycle
Regulates: regulates metaphase/anaphase transition of mitotic cell cycle
Child terms with annotated genes: negative regulation of mitotic metaphase/anaphase transition (22); positive regulation of mitotic metaphase/anaphase transition (8); regulation of mitotic cell cycle spindle assembly checkpoint (10)
Aspect: biological process
Evidence codes: IBA biological aspect of ancestor; IEA electronic annotation; IMP mutant phenotype

Genes annotated directly (5):
- MND2 (Mnd2p): involved in, IMP PMID:12609981; IEA
- SDS23 (Sds23p): involved in, IEA
- SDS24 (Sds24p): involved in, IEA
- SWM1 (Swm1p): involved in, IMP PMID:12609981
- UBC11 (putative E2 ubiquitin-protein ligase UBC11): involved in, IBA

Further genes annotated to more specific terms (33):
- AMN1 (Amn1p)
- APC11 (anaphase promoting complex subunit 11)
- APC5 (anaphase promoting complex subunit 5)
- BIR1 (survivin)
- BUB1 (protein kinase BUB1)
- BUB3 (Bub3p)
- CDC16 (anaphase promoting complex subunit CDC16)
- CDC20 (ubiquitin-protein transferase activating protein CDC20)
- CDC23 (anaphase promoting complex subunit CDC23)
- CDC55 (protein phosphatase 2A regulatory subunit CDC55)
- CDH1 (Cdh1p)
- CEP3 (Cep3p)
- CHL4 (Chl4p)
- CTF19 (Ctf19p)
- CTF3 (Ctf3p)
- DSL1 (Dsl1p)
- FIN1 (Fin1p)
- GAC1 (protein phosphatase regulator GAC1)
- GLC7 (type 1 serine/threonine-protein phosphatase catalytic subunit GLC7)
- IBD2 (Ibd2p)
- IPL1 (aurora kinase)
- ISC1 (inositol phosphosphingolipid phospholipase)
- MAD1 (coiled-coil domain-containing protein MAD1)
- MAD2 (spindle checkpoint protein MAD2)
- MAD3 (Mad3p)
- MPS1 (serine/threonine/tyrosine protein kinase MPS1)
- NBL1 (borealin)
- SGO1 (Sgo1p)
- SLI15 (Sli15p)
- SPC105 (kinetochore-microtubule binding complex subunit SPC105)
- TPD3 (protein phosphatase 2A structural subunit TPD3)
- ULP2 (SUMO protease ULP2)
- YPI1 (type 1 protein phosphatase-activating protein YPI1)
